Gene list: Arthrogryposis spinal muscular atrophy
Species: Homo sapiens
Database: Enrichr library Rare Diseases AutoRIF Gene Lists
Set type: genes associated with a disease
Resource: https://amp.pharm.mssm.edu/geneshot/

Genes (38):
- KIF5A (kinesin family member 5A)
- HINT1 (histidine triad nucleotide binding protein 1)
- DAB1 (DAB adaptor protein 1)
- KIF26B (kinesin family member 26B)
- IGHMBP2 (immunoglobulin mu DNA binding protein 2)
- MAOB (monoamine oxidase B)
- SEMA3D (semaphorin 3D)
- NUCLEOLIN (nucleolin multifunctional protein)
- TNFRSF11B (TNF receptor superfamily member 11b)
- CIMAP3 (ciliary microtubule associated protein 3)
- PMP22 (peripheral myelin protein 22)
- STC1 (stanniocalcin 1)
- BICD2 (BICD cargo adaptor 2)
- SEMA3A (semaphorin 3A)
- TRIO (trio Rho guanine nucleotide exchange factor)
- MAL (mal, T cell differentiation protein (MAL blood group))
- RASSF2 (Ras association domain family member 2)
- MYC (MYC proto-oncogene, bHLH transcription factor)
- NDRG1 (N-myc downstream regulated 1)
- MFN2 (mitofusin 2)
- CIC (capicua transcriptional repressor)
- REEP1 (receptor accessory protein 1)
- MTM1 (myotubularin 1)
- ASCC1 (activating signal cointegrator 1 complex subunit 1)
- CSRP1 (cysteine and glycine rich protein 1)
- NAIP (NLR family apoptosis inhibitory protein)
- DYNC1H1 (dynein cytoplasmic 1 heavy chain 1)
- TRIP4 (thyroid hormone receptor interactor 4)
- SMN2 (survival of motor neuron 2, centromeric)
- COIL (coilin)
- UBA1 (ubiquitin like modifier activating enzyme 1)
- TRPV4 (transient receptor potential cation channel subfamily V member 4)
- GLE1 (GLE1 RNA export mediator)
- SERPINF1 (serpin family F member 1)
- GJB1 (gap junction protein beta 1)
- VILL (villin like)
- ARHGEF9 (Cdc42 guanine nucleotide exchange factor 9)
- SMN1 (survival of motor neuron 1, telomeric)
